Gene list: PMC2933224__F1
Species: Homo sapiens
Database: Harmonizome dataset PFOCR Pathway Figure Associations 2024
Description: Gradient Descent Optimization in Gene Regulatory Pathways (Pathway Figure Optical Character Recognition, )
Study: PMC2933224
Link: https://pfocr.wikipathways.org/figures/PMC2933224__F1.html
Set type: pathway
Association: protein-pathway associations extracted from figures in published literature
Measurement: association by literature curation

Genes (11):
CASP2, CASP3, CASP4, CASP6, CASP7, CASP9, DAXX, FADD, FAS, FASLG, TRADD
